TSSK4 (testis specific serine kinase 4)
Homo sapiens, KEA3, ARCHS4.coexp library

Content: genes co-expressed with the kinase across public RNA-seq samples

Co-expressed genes (300):
ACIN1, ACSF3, ACTRT1, ADAM5, ADCY10, AGAP4, AGFG1, AIM2, AIRE, AKAP3, AKAP4, AKNA, ALG11, ANKHD1-EIF4EBP3, ANKRD30B, ANKRD30BP1, ANKRD9, APOL6, ARAFP3, ARGFX, ARHGAP25, ARHGEF1, ARL2BPP3, ART3, ASB17,
ASCL1, ATG7, ATXN7, AURKC, BAZ2A, BCRP2, BPIFA3, BPY2, BPY2B, BPY2C, BRD2, CASP1, CASP1P2, CATSPER1, CATSPER2, CATSPER2P1, CATSPER3, CATSPER4, CATSPERT, CBY2, CCDC126, CCDC39, CCDC40, CCDC54, CCDC88B,
CCDC88C, CDY1, CDY10P, CDY1B, CDY22P, CDY2A, CDY2B, CFTRP1, CFTRP3, CHD2, CLRN1, COBL, CPA5, CRADD, CRISP2, CSMD1, CSPG4P11, CSPG4P3Y, CSPG4P4Y, CT47B1, CT55, CXADRP2, CYP21A1P, CYP21A2, CYTH1,
DAZ4, DCAF1, DCAF8L2, DCHS2, DDI1, DDX17, DDX25, DMRT1, DNAAF1, DNAAF3, DNAH1, DNAH11, DNAH5, DNAH7, DNAI1, DOCK2, DOCK8, DPY19L2, DPY19L2P1, DPY19L2P2, EFCAB13, ESR2, FAM217A, FBRS, FHL5,
FKBPL, FMNL1, FMR1, FOXR2, FUT2BP, GALNT5, GARIN3, GARIN5A, GOLGA6A, GOLGA6L1, GPHB5, GRK2, GSG1, GTF2IP20, GTF2IRD2B, GUSB, H1-7, H2BW1, HENMT1, HIGD1AP17, HPRT1, HSF2, HSFY1, HSFY2, HSFY3P,
IFIT1, IFIT1B, IFNK, IGSF1, IL18R1, IL18RAP, IL1R2, IL1RAP, IL1RAPL1, IL1RAPL2, IL23A, IL36A, IL36B, IL36R, INKA2, INSYN2A, IQCF1, IQCF5, IRAK4, KDM5D, KIF2B, KLF13, KLHL10, KMT2D, KRT18P55,
KRT33A, LENG8, LHCGR, LIMK2, LRCH4, LRGUK, LRRC37A4P, LRRC52, LYZL4, MAGEA9B, MAK, MBOAT1, MEI1, MLLT6, MTRR, MYC, NBEAL2, NCF1, NCF1B, NCF2, NLGN4Y, NLRP1, NLRP3, NME2P1, NOX4,
NOXRED1, NR0B1, NR5A1, NT5DC4, OAZ3, ODF1, OR10D4P, OR2H1, OR5K3, OR5V1, OR7E109P, OR7E18P, OR7E26P, OR7E28P, OR7E33P, OR7E35P, OR7E43P, OR7E46P, OR7E55P, PAOX, PBX2, PDSS1P2, PHB1P10, PHB1P11, PICK1,
PIWIL1, PIWIL2, PIWIL3, PLCG1, PLSCR2, PMFBP1, PMS2P11, POM121L6P, POTEJ, PPID, PPP1R3E, PRM1, PRM2, PRR30, PRYP3, PRYP4, PTBP1, PTBP1P, PTBP2, RBMXP1, RBMXP2, RBMXP4, RHOXF1, RMDN2, RNF133,
RNF148, RPS4Y2, RUNX1, RUNX3, RXFP2, SCP2D1, SEBOX, SEPTIN12, SF1, SH2D3C, SHBG, SIRPD, SIRT4, SLC25A24, SLC26A8, SLFNL1, SMCR8, SMG1, SOHLH1, SPACA4, SPAM1, SPANXN2, SPATA16, SPATA18, SPATA31D4,
SPATA31D5P, SPEM1, SPESP1, SRP68P1, SRRM2, SRY, SSUH2, STK10, SYT6, TACR3, TAF7L, TAS1R1, TBL1Y, TBL1YP1, TEKT2, TEX11, TGIF2LX, TGIF2LY, TIMD4, TLR10, TMCO2, TMCO5B, TMEM235, TMEM31, TMSB4Y,
TNP1, TOGARAM2, TRAF6P1, TSACC, TSSK2, TTLL6, TUBD1, UBE2U, UBL4B, UBQLN3, UTP14C, UTY, UVRAG, VCY, VCY1B, WASH5P, XKRY, XKRYP7, ZFC3H1, ZNF486, ZNF525, ZNF555, ZNF646, ZNRF2P2, ZPBP
